GO term: protein-glucosylgalactosylhydroxylysine glucosidase activity
Species: Rattus norvegicus
Database: Gene Ontology annotations
Description: Catalysis of the reaction: H2O + protein alpha-D-glucosyl-1,2-beta-D-galactosyl-L-hydroxylysine = protein beta-D-galactosyl-L-hydroxylysine + beta-D-glucose. The enzyme specifically hydrolyzes glucose from alpha-D-glucosyl- (1->2)-beta-D-galactosyl disaccharide units that are linked to hydroxylysine residues of collagen and collagen-like proteins.
Identifier: GO:0047402
Parent terms: is a glucosidase activity; is a catalytic activity, acting on a protein
Aspect: molecular function
Evidence codes: IBA biological aspect of ancestor; IEA electronic annotation; ISO sequence orthology

Genes annotated directly (1):
- Pgghg (protein-glucosylgalactosylhydroxylysine glucosidase): enables, IEA; IBA; ISO
